Disease: abdominal obesity-metabolic syndrome 1
Species: Danio rerio
Database: Alliance of Genome Resources disease annotations
Description: An abdominal obesity-metabolic syndrome characterized by insulin resistance and hyperinsulinemia, dyslipidemia, essential hypertension, abdominal obesity, glucose intolerance or noninsulin-dependent diabetes mellitus and an increased risk of cardiovascular events.
Identifier: DOID:14221
Synonyms: AOMS1; dysmetabolic syndrome X; metabolic syndrome X
Parent terms: is a abdominal obesity-metabolic syndrome
Evidence codes: IEA electronic annotation

Associated genes (12):
- atp2a2a (ATPase sarcoplasmic/endoplasmic reticulum Ca2+ transporting 2a): implicated via orthology, IEA based on Atp2a2 (Rno)
- baxa (BCL2 associated X, apoptosis regulator a): marker via orthology, IEA based on Bax (Rno)
- bcl2a (BCL2 apoptosis regulator a): marker via orthology, IEA based on Bcl2 (Rno)
- enpp1 (ectonucleotide pyrophosphatase/phosphodiesterase 1): implicated via orthology, IEA based on ENPP1 (Hsa)
- fas (Fas cell surface death receptor): marker via orthology, IEA based on Fas (Rno)
- hsd11b1la (hydroxysteroid 11-beta dehydrogenase 1 like a): implicated via orthology, IEA based on Hsd11b1 (Rno)
- lepa (leptin a): implicated via orthology, IEA based on Lep (Mmu)
- lepb (leptin b): implicated via orthology, IEA based on Lep (Mmu)
- lpla (lipoprotein lipase a): implicated via orthology, IEA based on Lpl (Rno)
- tmem18 (transmembrane protein 18): implicated via orthology, IEA based on Tmem18 (Dme)
- tp53inp1 (tumor protein p53 inducible nuclear protein 1): implicated via orthology, IEA based on Trp53inp1 (Mmu)
- zgc:153993 (zgc:153993): marker via orthology, IEA based on Bax (Rno)
